Negative Regulation of Inflammatory Response (GO:0050728)
Homo sapiens, Enrichr library GO Biological Process 2026

Set type: genes annotated to a Gene Ontology biological process
Resource: http://www.geneontology.org/

Genes (151):
PRKAR2B, FGR, KLF4, MFHAS1, MDK, GPER1, IL10, IL10RA, NR1H4, GRN, IL33, GSTP1, MVK, IL1RN, IL22, LPCAT3, PRMT2IP, SLC39A8, SELENOS, VPS35, PLK2, SRC, MEFV, NR1H2, UBAC2,
CCN3, TEK, PPARD, LYN, CD69, RPS19, SIGLEC10, IL1RAP, GPS2, SIRPA, GBA1, MKRN2, ADIPOQ, NR1D1, CYLD, INS, TNFAIP3, IL13RA2, GATA3, NR5A2, RHBDF2, FAM76B, TMSB4X, SBNO1, IL4,
NR1H3, CXCL17, AOAH, PLCG1, TRIM45, NLRP3, ARNT, CD200R1, TNFRSF6B, PRKAR1B, TNFRSF1B, TNFRSF1A, FNDC4, APOA1, METRNL, FEM1A, FURIN, IL13, TRIM65, IL36RN, CLEC12A, TMEM219, TNFSF14, TNFAIP6, LRFN5,
GIT1, OTULIN, IL18R1, PROC, FFAR4, PTGIS, CD200, PTPN6, NLRC3, IL1B, APOE, IL22RA1, SMPDL3B, SYK, PYDC2, NFATC1, TREM2, TIPE2, PDCD1, NLRP12, MAPK7, ENPP3, EXTL3, FYN, ALOX5,
MMP26, FPR2, IL10RB, PRKCD, IL36R, ACOD1, PRKAR1A, UACA, SHARPIN, CDH5, ELF4, SAA1, PPP1R13L, IL1R2, PPARA, PPARG, SLAMF8, IL37, AHR, GNAS, GHRL, GPR31, PRMT2, TYRO3, IL22RA2,
REG3A, PTGER4, NFKB1, MACIR, SMAD3, YES1, SIGIRR, IGF1, PTPN2, RORA, HCK, NR4A3, ISL1, GHSR, PRKAR2A, APCS, RB1, FXR1, IRGM, HLA-DRB1, MAPK14, C1QTNF3, ELANE, STAT3, IL1A,
IL1R1
